Organism: Mus musculus
Source: CellMarker 2.0
Tissue: Stomach
Condition: normal

Marker genes (7):
- Cd34 (CD34 antigen): experiment (PMID 31953387)
- Nestin: experiment (PMID 31953387)
- Pdpn (podoplanin): experiment (PMID 31953387)
- Pdgfr-α: experiment (PMID 31953387)
- Desmin: experiment (PMID 31953387)
- Pdgfr-β: experiment (PMID 31953387)
- Ng2: experiment (PMID 31953387)

Cell type: Pericyte, Stomach
Cell Ontology: CL:0000669
Papers: Single cell and genetic analyses reveal conserved populations and signaling mechanisms of gastrointestinal stromal niches. Nature communications 2020 (PMID 31953387)
